peptidyl-lysine propionylation (GO:0061921)
Homo sapiens, miEAA, GO Annotations indirect mature

microRNAs (54):
hsa-miR-150-5p hsa-miR-3173-3p hsa-miR-4433b-3p hsa-miR-374a-5p hsa-miR-26b-5p hsa-miR-200c-3p hsa-let-7b-5p hsa-miR-574-3p hsa-miR-4447 hsa-miR-23b-3p hsa-miR-129-5p hsa-miR-140-5p hsa-miR-6887-5p hsa-miR-4745-5p hsa-miR-1238-5p hsa-miR-6818-5p hsa-miR-6841-5p hsa-miR-1305 hsa-miR-200b-3p hsa-miR-4758-5p hsa-miR-30c-5p hsa-miR-4465 hsa-miR-6835-5p hsa-miR-6867-5p hsa-miR-328-5p
hsa-miR-4428 hsa-miR-9-5p hsa-miR-6885-3p hsa-miR-181b-5p hsa-miR-182-5p hsa-miR-6885-5p hsa-miR-181d-5p hsa-miR-615-3p hsa-miR-6755-5p hsa-miR-4472 hsa-miR-555 hsa-miR-429 hsa-miR-6795-5p hsa-miR-193b-3p hsa-miR-6891-5p hsa-miR-92a-3p hsa-miR-1297 hsa-miR-130b-5p hsa-miR-194-5p hsa-miR-26a-5p hsa-miR-498-5p hsa-miR-1296-3p hsa-miR-7109-5p hsa-miR-4481 hsa-miR-25-3p
hsa-miR-595 hsa-miR-574-5p hsa-miR-149-5p hsa-miR-30a-3p
